Gene set: presynaptic periactive zone
Species: Homo sapiens
Database: Harmonizome dataset COMPARTMENTS Text-mining Protein Localization Evidence Scores
Description: A region that surrounds the active zone of the presynaptic plasma membrane, and is specialized for the control of synaptic development. (Gene Ontology, GO_0036062)
Set type: cellular component
Association: protein-cellular component associations from automated text-mining of biomedical literature
Measurement: association by text-mining

Genes (19):
ITSN1 SH3GL2 DNMBP ARPC3 EPN1 AMPH SYNJ1 CLINT1 RNF31 SYN3 SNAP91 BSG SNAP23 WAS ALK SYT1 SPTB MAPK14 PRKN
